Organism: Xenopus tropicalis
Source: Gene Ontology annotations
Aspect: molecular function
Evidence codes: IEA electronic annotation

Genes annotated directly (1):
- atp5f1a (ATP synthase F1 subunit alpha): enables, IEA

GO term: lipoteichoic acid binding
Binding to lipoteichoic acid.
Identifier: GO:0070891
Parent terms: is a carbohydrate derivative binding
